CDC37L1 (Homo sapiens): relations recorded in MSigDB transcription factor motif sets

CDC37L1 has its expression controlled by LEF1; MAFG; NFE2L1; PITX2; RUNX1; STAT5A; ZEB1.